Organism: Homo sapiens
Source: Human Protein Atlas

Genes (403):
VAMP3, AGPS, SLC5A11, GDI2, FIS1, PHC2, RALY, CCL28, MYCN, SEPTIN8, GPR141, PAQR8, ENSG00000268870, PCDHA1, MBOAT1, SCD, LGR5, CC2D1B, NBPF1, SPESP1, RFFL, RAPGEF5, BCDIN3D, LIPA, USP31,
TGFA, FMO4, ELF1, PPP1R12B, VPS13C, AAMDC, ST6GALNAC3, NKX2-2, ENSG00000265118, IFIT3, TMEM151A, CAVIN1, PSEN1, TMEM139, RALGPS1, AZIN2, GGT1, DNAH17, TRIM35, SPTLC2, SLCO3A1, EPHB2, FNTB, RBM3, CES5A,
TAS2R46, RNH1, SLC44A1, LDLRAD3, GTF2H3, TSPAN8, BSDC1, ANXA13, PLOD3, ENTPD5, CEP170, CCNB3, RELL1, PHAF1, HMSD, HELB, TTC31, LRRC63, MCM5, HSPA2, ASB5, ENSG00000288520, PDCD1LG2, RAMP3, PLA2G7,
CPPED1, BKGD, BGLAP, NOX4, POPDC3, ADAMTS4, UGT8, TUBGCP3, PRKCSH, LDB3, LIPE, ADAM17, TMPRSS11B, C9orf40, CHURC1-FNTB, BICD2, APLP1, DMXL1, PAPSS1, C19orf38, POPDC1, FEZ2, SHROOM4, CPNE1, DMBT1,
MYLK, PAOX, ARHGAP11A, UTY, PDE11A, ERAP1, CERS2, DUSP15, DTX4, SYNJ2, TAS2R19, TAS2R40, CORO7-PAM16, CARNS1, MAFIP, OXCT2, SH3YL1, MARCKSL1, H2AJ, BAMBI, SMIM22, TMEM128, PIGM, PHF1, R3HCC1,
MCMDC2, RRBP1, SLC25A45, PADI2, SEMA7A, SLC6A9, PIK3IP1, ENSG00000250349, FBXO32, EPB41L2, SLC12A9, SYPL1, ZNF607, CLDN11, SPP1, MAP6D1, GFI1B, SLC9A9, BMP8A, FMO5, PRIMA1, CHADL, FAR1, ANXA9, S100B,
MAGT1, WIPF1, PTPRH, MTERF1, MMAB, C11orf24, DNAJC5B, MOG, KRT83, ARHGEF37, PSMB2, HOXD1, JPT2, DNASE2B, TF, PMP22, MLN, GCA, SMIM5, PLEKHG4, ODAPH, SPTLC1, COL16A1, PEDS1, WSCD1,
ALOX15B, RAI14, ZNF592, UEVLD, ENPP6, ADAP1, MBP, RUFY2, IQCJ-SCHIP1, SLC31A2, BHLHE41, VLDLR, JADE3, MMS22L, TUBA1A, CTTNBP2NL, TRAK2, TSPAN15, DEPDC1B, NLRP4, KIDINS220, SLC27A1, MICALL1, CYP27A1, ARHGAP17,
ARMCX6, MOBP, MVB12B, ZDHHC20, SIRT2, HPSE, MRI1, GEMIN8, NBPF11, PACS2, FAM13C, ARSI, PPDPFL, CPEB1, CHMP2B, ENSG00000271254, EMILIN2, PLP1, RNF130, LILRA4, PLPP1, ENSG00000285772, GSN, NAT1, HAPLN2,
TBCB, MAN2A2, HEATR6, NIPAL4, INTS13, SOFU1, PIGBOS1, CYREN, MYOC, SCARB2, FMNL2, CRYBG3, WBP2NL, INTS4, LAX1, MAVS, ABCA6, CHIT1, NRBP2, CPS1, GPR15, TMED7-TICAM2, RHOG, RASSF2, PDGFA,
ERMN, ACSL1, DUXB, ARL8A, RNASEH2A, PIGP, ZNF257, DORIP1, SLC25A29, CYRIB, CDKN1C, LDLRAP1, SSH3, CNTF, ANKRD10, C8orf48, BACE1, AVPI1, GPIHBP1, MTR, GJC2, CXADR, ADPRS, PYDC5, SLFN5,
PIP, HMMR, CCNE2, SGCE, ACTL6A, TMEM140, PKP4, ARHGAP12, RNF13, DHCR24, PDIA2, AGPAT4, STMN4, CDK18, PLIN3, PRKAB1, RSRP1, SIDT2, KLK6, SYNDIG1, VSTM4, SLC38A12, MICAL1, COL18A1, APBB1,
TRAFD1, TMEM273, IFNGR1, AIG1, PRR5L, SCCPDH, MPP2, NSUN5, APOD, TAS2R39, ANKRD18A, STIMATE-MUSTN1, EXOC1, TTC4, FAAH, SAR1B, NBPF12, PRRG1, PSMC3IP, WASHC4, SNX1, SECISBP2L, ZFP57, MTMR10, LCTL,
SLC28A1, SYNGR2, EVI2B, COA8, FGFR2, NKAIN2, DPYSL5, EXOC2, CSTF2T, ERAP2, BPNT1, CNTNAP4, SIGLEC10, MTAP, PARP4, FAM3A, TMEM33, MAG, C1GALT1, LURAP1, PCSK6, PRXL2C, OR2L13, CATSPERT, MFGE8,
GPM6B, DNM2, ARPC5, H2AC12, SPDL1, TMEM168, TMC6, SELENOP, GJB1, UBA6, NKX2-8, CLN8, SGK2, ZNF488, TNFRSF21, CPA2, HK2, ARHGAP22, IFIT2, PAQR4, ATL3, ARHGEF2, SEPTIN10, GLTP, EDA2R,
LITAF, LAMP1, ELOVL1, ST3GAL4, CXCR6, DDB2, RAB7B, PAQR6, NME8, TBC1D12, ATP10B, LGI2, AHR, CMTM5, FA2H, CCR9, SGPP1, PACC1, TTLL5, TALDO1, SLC35A5, THEMIS2, FAM234A, PPEF1, SEMA4D,
PEDS1-UBE2V1, CLDND1, CKS1B

Gene class: Brain expression cluster 30: White matter - Myelination
